Organism: Homo sapiens
Source: miEAA, NPInter mature

microRNAs (10):
- hsa-miR-151a-3p
- hsa-miR-29b-1-5p
- hsa-miR-340-3p
- hsa-miR-4267
- hsa-miR-4298
- hsa-miR-4314
- hsa-miR-486-3p
- hsa-miR-659-3p
- hsa-miR-877-3p
- hsa-miR-92a-1-5p

microRNA set: FA2H
